Organism: Rattus norvegicus
Source: Gene Ontology annotations
Aspect: cellular component
Evidence codes: IEA electronic annotation

Genes annotated directly (1):
- Pbrm1 (polybromo 1): part of, IEA

GO term: RSC-type complex
A SWI/SNF-type complex that contains a bromodomain containing-protein, such as yeast Rsc1 or Rsc4 or mammalian PB1/BAF180. The RSC complex is generally recruited to RNA polymerase III promoters and is specifically recruited to RNA polymerase II promoters by transcriptional activators and repressors; it is also involved in non-homologous end joining.
Identifier: GO:0016586
Synonyms: PBAF complex; Polybromo- and BAF containing complex; SWI/SNF complex B
Parent terms: is a SWI/SNF superfamily-type complex
